Organism: Homo sapiens
Source: Gene Ontology annotations
Aspect: molecular function
Evidence codes: IDA direct assay; IGI genetic interaction

Genes annotated directly (2):
- SLC11A1 (solute carrier family 11 member 1): enables, IGI with UniProtKB:P38356 PMID:17932044
- SLC11A2 (solute carrier family 11 member 2): enables, IDA PMID:25326704

Further genes annotated to more specific terms (42):
ATP13A1, ATP2C1, ATP2C2, ATP7A, ATP7B, MCOLN1, MCOLN2, MMGT1, SLC25A28, SLC25A37, SLC30A1, SLC30A10, SLC30A2, SLC30A3, SLC30A4, SLC30A5, SLC30A6, SLC30A7, SLC30A8, SLC30A9, SLC31A1, SLC31A2, SLC39A1, SLC39A10, SLC39A11,
SLC39A12, SLC39A13, SLC39A14, SLC39A2, SLC39A3, SLC39A4, SLC39A5, SLC39A6, SLC39A7, SLC39A8, SLC39A9, SLC40A1, SLC46A3, TMEM165, TRPM2, TRPM7, TTYH1

GO term: transition metal ion transmembrane transporter activity
Enables the transfer of transition metal ions from one side of a membrane to the other. A transition metal is an element whose atom has an incomplete d-subshell of extranuclear electrons, or which gives rise to a cation or cations with an incomplete d-subshell. Transition metals often have more than one valency state. Biologically relevant transition metals include vanadium, manganese, iron, copper, cobalt, nickel, molybdenum and silver.
Identifier: GO:0046915
Parent terms: is a metal ion transmembrane transporter activity
Child terms with annotated genes: copper ion transmembrane transporter activity (7); iron ion transmembrane transporter activity (10); manganese ion transmembrane transporter activity (9); zinc ion transmembrane transporter activity (27); silver ion transmembrane transporter activity (1); cadmium ion transmembrane transporter activity (2); cobalt ion transmembrane transporter activity (2); nickel cation transmembrane transporter activity (1); vanadium ion transmembrane transporter activity (1)
